# PMC4309667-emmm0007-0042-sd8.xls-FA REDD1 UP-Unnamed 4

Organism: Homo sapiens
Source: Enrichr library Rummagene signatures
Set type: gene sets mined from supplementary tables of open-access papers
Resource: https://rummagene.com/

Labelled up (334):
EVI5, SEC11A, CNPPD1, F11R, MLLT11, TMOD4, ITPKC, TEPSIN, GADD45G, GLG1, POR, KHNYN, RASL11B, SLC29A1, IRS2, DEPP1, LGMN, GOLGA3, TPTEP2-CSNK1E, KCTD20, STK11IP, SLC6A6, NFATC1, SLC46A2, SPINK2,
UNC45A, HTRA1, NEK3, IL6R, CDO1, PLCXD1, GALNT2, DAP, RPAIN, FRRS1, HACL2, DDB1, EXD2, EPS8L2, TMEM185B, APRT, ERRFI1, IL18R1, CYP2A6, TECPR2, FAM3B, MICAL1, PACS2, TRNP1, TOM1L2,
PORCN, PLK3, OSMR, IL11RA, CCDC181, TGFBI, CXXC1, PNPLA2, VAMP1, PDK4, HS3ST3A1, CHDH, ARHGEF3, ZXDC, BAG3, LYPD1, KLK11, SNX1, LTV1, YPEL3, SMPD2, IRX3, DMAC2, SEMA7A, CYP2A7,
TNS4, CLIC4, TMEM150A, IPMK, MFN2, FUOM, PHETA1, SCIN, FTH1, DLK2, NCCRP1, EFNA1, DEGS1, ANXA3, LETM1, LURAP1L, ADM, KCNJ15, ZNF32, ACP7, TRIM33, BABAM2, RPN2, TLE6, TEAD4,
CSRNP1, LMTK2, IVL, MED12, TRIM39, KLF2, IP6K3, PPP1R15A, TRAFD1, PALMD, AQP3, CD63, ARL8A, SLC7A6, ERCC5, GRIP1, GABARAPL1, VEGFD, SLC22A23, SYCN, CCL27, USP2, IL20RA, DDB2, PLIN3,
TEC, TMPRSS2, CSNK1D, FURIN, VPS37B, RGCC, SERPINA3, ZNF326, SERPINB6, LEMD2, ENPP1, ZCCHC8, SUN1, VDR, ADH1B, UQCC2, OTUD5, KLK1, BMP3, SGK1, ATG9B, PRMT7, SGF29, TBC1D2B, ARL3,
SCNN1B, EIF1B, ELL, MLLT3, DCP1B, USP54, TGIF1, CAV1, DPM2, PHKA2, LIMS2, LRRC49, ASB13, REEP4, HPGD, BCL11A, CCDC120, WNK1, IRAK2, LGI3, TANGO2, LAMA1, CITED2, CYP2A13, PTTG1IP,
ATOSB, CYP4B1, C1QB, RANBP10, C1QC, MAPK13, RPS6KA1, GADD45B, CYP27A1, SESN1, TMC7, KLHL26, FXYD4, CAMK2D, CADM1, NEDD4L, GPNMB, SEMA5A, ALOXE3, RBP7, ARHGAP25, GM2A, IRF3, VWA5A, PFKFB4,
DOC2B, BAG4, DLL1, FBXO31, DNAJB9, TJAP1, RRAS2, BMP1, B4GALT1, SPSB3, HBS1L, LRIG3, ADH1C, PPP2R2D, MAP3K6, SH3TC2, RNF103-CHMP3, TP53INP1, TAF9B, CLDN1, PIK3CA, PRR15L, GUCD1, DNTTIP1, ATP6V1C2,
TRAF3IP2, ADH1A, PTPN14, TBK1, GLUD1, GSPT2, ZYX, ACSL3, MAB21L4, NT5C3B, RGL2, GNE, NRF1, SLC10A6, SMAP2, MT2A, JADE1, ATP1A1, SNRK, CHMP3, RAMP3, MT1X, NSFL1C, TSEN15, BRD2,
CYP2B6, ABTB1, SETDB2, H1-2, GLUD2, WDR74, AMBRA1, GTPBP2, SPSB1, CLN3, ARFGAP3, TP53BP2, PDGFRL, MPIG6B, TGFBR3, AMOTL2, BCL2L11, PSTPIP1, C1QA, CNOT2, KLF9, EIF4E3, CSNK1E, MAP1LC3B, CYP26B1,
XDH, FHL1, HR, AP4B1, BLTP3B, ARL4D, GSTO1, SMARCD3, MAP1LC3B2, IL22RA2, LAMB3, GEMIN4, BMPR1B, FBXO34, PELI2, TBC1D17, CBLB, RUSC2, UAP1L1, GABARAPL3, GALT, ADORA1, PLA2G7, SH3YL1, ANXA11,
PNPLA7, DUSP14, OVOL2, PAPLN, ABHD2, NSMCE1, ARC, DGKG, HNRNPH1, PTPN22, SLC6A4, BCAS3, PRR14, CLIP1, TMPRSS13, ZNF212, RNF208, SLC43A2, GNL3, VEZF1, KIAA0513, OPLAH, ANXA5, NDE1, GBA2,
MTUS1, EIF4EBP1, REPS1, RAB11FIP5, MMP14, PRPS1, TUT1, NAA38, AUP1

Study: PMC4309667
